GO term: positive regulation of oligodendrocyte apoptotic process
Species: Mus musculus
Database: Gene Ontology annotations
Description: Any process that activates or increases the frequency, rate or extent of oligodendrocyte apoptotic process.
Identifier: GO:1900143
Synonyms: up regulation of oligodendrocyte apoptotic process; up-regulation of oligodendrocyte apoptotic process; upregulation of oligodendrocyte apoptotic process
Parent terms: is a positive regulation of glial cell apoptotic process; is a regulation of oligodendrocyte apoptotic process
Regulates: positively regulates oligodendrocyte apoptotic process
Aspect: biological process
Evidence codes: ISO sequence orthology

Genes annotated directly (2):
- Akap12 (A kinase anchor protein 12): involved in, ISO
- Cers6 (ceramide synthase 6): involved in, ISO
